Gene set: HP_SCARRING_ALOPECIA_OF_SCALP
Species: Homo sapiens
Database: MSigDB 2026.2.Hs, Human Phenotype Ontology
Description: Scarring alopecia of scalp
Exact source: HP:0004552

Members (29):
- ASPRV1 (aspartic peptidase retroviral like 1)
- NIPAL4 (NIPA like domain containing 4)
- MBTPS2 (membrane bound transcription factor peptidase, site 2)
- LIPN (lipase family member N)
- COL17A1 (collagen type XVII alpha 1 chain)
- TGM1 (transglutaminase 1)
- GJB6 (gap junction protein beta 6)
- CLDN1 (claudin 1)
- LRP1 (LDL receptor related protein 1)
- CYP4F22 (cytochrome P450 family 4 subfamily F member 22)
- RHOA (ras homolog family member A)
- PLEC (plectin)
- GATA1 (GATA binding protein 1)
- UROS (uroporphyrinogen III synthase)
- SDR9C7 (short chain dehydrogenase/reductase family 9C member 7)
- KDF1 (keratinocyte differentiation factor 1)
- ITGB4 (integrin subunit beta 4)
- UROD (uroporphyrinogen decarboxylase)
- EBP (EBP cholestenol delta-isomerase)
- LAMC2 (laminin subunit gamma 2)
- SAT1 (spermidine/spermine N1-acetyltransferase 1)
- LAMA3 (laminin subunit alpha 3)
- GJB2 (gap junction protein beta 2)
- ABCA12 (ATP binding cassette subfamily A member 12)
- SULT2B1 (sulfotransferase family 2B member 1)
- LAMB3 (laminin subunit beta 3)
- NSDHL (NAD(P) dependent 3-beta-hydroxysteroid dehydrogenase NSDHL)
- ALOX12B (arachidonate 12-lipoxygenase, 12R type)
- ALOXE3 (arachidonate epidermal lipoxygenase 3)
